Disease: epidermolysis bullosa with congenital localized absence of skin and deformity of nails
Species: Homo sapiens
Database: Rat Genome Database disease ontology annotations
Description: An autosomal dominant dystrophic epidermolysis bullosa characterized by severe blistering of skin and mucous membranes, congenital absence of skin on the lower extremities and congenital absence or deformity of nails that has material basis in heterozygous mutation in the COL7A1 gene on chromosome 3p21.31.
Identifier: DOID:0111347
Synonyms: EBD, Bart type; epidermolysis bullosa dystrophica, Bart type
Parent terms: is a physical disorder; is a autosomal dominant dystrophic epidermolysis bullosa
Evidence codes: EXP inferred from experiment; IAGP association of genotype and phenotype

Genes annotated directly (1):
- COL7A1 (collagen type VII alpha 1 chain): EXP from CTD; IAGP from OMIM; IAGP from ClinVar PMID:10084325; 15 more
